Disease: axonal neuropathy
Species: Homo sapiens
Database: Rat Genome Database disease ontology annotations
Identifier: DOID:7319
Parent terms: is a neuropathy
Child terms with annotated genes: Giant Axonal Neuropathy (2); Autosomal Recessive Spinocerebellar Ataxia with Axonal Neuropathy (4); DEVELOPMENTAL DELAY, IMPAIRED GROWTH, DYSMORPHIC FACIES, AND AXONAL NEUROPATHY (2)
Evidence codes: IAGP association of genotype and phenotype

Genes annotated directly (33):
- AARS1 (alanyl-tRNA synthetase 1): IAGP from ClinVar PMID:27993330
- ABCA4 (ATP binding cassette subfamily A member 4): IAGP from ClinVar PMID:11017087
- ALG2 (ALG2 alpha-1,3/1,6-mannosyltransferase): IAGP from ClinVar PMID:25741868
- AP4M1 (adaptor related protein complex 4 subunit mu 1): IAGP from ClinVar PMID:17576681
- BICD2 (BICD cargo adaptor 2): IAGP from ClinVar PMID:25741868
- CFTR (CF transmembrane conductance regulator): IAGP from ClinVar PMID:11186891
- DHDDS (dehydrodolichyl diphosphate synthase subunit): IAGP from ClinVar PMID:25741868
- DNMT1 (DNA methyltransferase 1): IAGP from ClinVar PMID:17576681
- FBLN5 (fibulin 5): IAGP from ClinVar PMID:25741868
- GARS1 (glycyl-tRNA synthetase 1): IAGP from ClinVar PMID:25741868
- GJB1 (gap junction protein beta 1): IAGP from ClinVar PMID:10093067
- HADHA (hydroxyacyl-CoA dehydrogenase trifunctional multienzyme complex subunit alpha): IAGP from ClinVar PMID:10352164; IAGP from ClinVar PMID:25741868
- HINT1 (histidine triad nucleotide binding protein 1): IAGP from ClinVar
- IGHMBP2 (immunoglobulin mu DNA binding protein 2): IAGP from ClinVar PMID:25741868
- KIF1A (kinesin family member 1A): IAGP from ClinVar PMID:25265257; IAGP from ClinVar PMID:25741868
- LAMA2 (laminin subunit alpha 2): IAGP from ClinVar PMID:25741868
- MFN2 (mitofusin 2): IAGP from ClinVar PMID:15549395
- MT-ATP6 (mitochondrially encoded ATP synthase 6): IAGP from ClinVar PMID:16217706
- MT-ND1 (mitochondrially encoded NADH dehydrogenase 1): IAGP from ClinVar PMID:23246842
- MYH14 (myosin heavy chain 14): IAGP from ClinVar PMID:25741868
- NDUFS1 (NADH:ubiquinone oxidoreductase core subunit S1): IAGP from ClinVar PMID:25741868
- PUS7 (pseudouridine synthase 7): IAGP from ClinVar PMID:25741868
- RCC1 (regulator of chromosome condensation 1): IAGP from ClinVar; IAGP from ClinVar PMID:25741868
- SCN11A (sodium voltage-gated channel alpha subunit 11): IAGP from ClinVar; IAGP from ClinVar PMID:25741868
- SH3BP4 (SH3 domain binding protein 4): IAGP from ClinVar PMID:25741868
- SLC22A5 (solute carrier family 22 member 5): IAGP from ClinVar PMID:21864509
- SPG11 (SPG11 vesicle trafficking associated, spatacsin): IAGP from ClinVar PMID:17322883
- SYNE1 (spectrin repeat containing nuclear envelope protein 1): IAGP from ClinVar PMID:25741868
- SYT2 (synaptotagmin 2): IAGP from ClinVar PMID:25741868
- TARDBP (TAR DNA binding protein): IAGP from ClinVar PMID:18802454
- TDRKH (tudor and KH domain containing): IAGP from ClinVar
- TRIM2 (tripartite motif containing 2): IAGP from ClinVar
- TRPV4 (transient receptor potential cation channel subfamily V member 4): IAGP from ClinVar PMID:19232556; IAGP from ClinVar PMID:28492532

Further genes annotated to more specific terms (7):
COA7, DCAF8, GAN, MORC2, NKAP, SETX, TDP1
